Organism: Xenopus tropicalis
Source: Gene Ontology annotations
Aspect: biological process
Evidence codes: IBA biological aspect of ancestor

Genes annotated directly (2):
- neto2 (neuropilin and tolloid like 2): involved in, IBA
- neto1 (neuropilin and tolloid like 1): involved in, IBA

GO term: neurotransmitter receptor localization to postsynaptic specialization membrane
A process in which a neurotransmitter is transported to, or maintained in, a location within the membrane adjacent to a postsynaptic specialization (e.g. postsynaptic density).
Identifier: GO:0099645
Synonyms: neurotransmitter receptor localisation in postsynaptic specialization membrane
Parent terms: is a protein-containing complex localization; is a receptor localization to synapse; is a regulation of postsynaptic membrane neurotransmitter receptor levels; is a protein localization to postsynaptic specialization membrane
